Reproductive Tract Infection
Homo sapiens, Harmonizome dataset DisGeNET Gene-Disease Associations

Link: https://www.disgenet.org/browser/0/1/0/C2314882
Set type: disease
Association: gene-disease associations curated from genetic association studies
Measurement: genetic association by data aggregation from genome-wide association and other genetic association studies

Genes (18):
- B2M (beta-2-microglobulin)
- BSG (basigin (Ok blood group))
- CAT (catalase)
- CCR5 (C-C motif chemokine receptor 5)
- CD79A (CD79a molecule)
- CIMAP1A (ciliary microtubule associated protein 1A)
- DPP4 (dipeptidyl peptidase 4)
- HSPA14 (heat shock protein family A (Hsp70) member 14)
- HSPD1 (heat shock protein family D (Hsp60) member 1)
- ITGAX (integrin subunit alpha X)
- LOC102723407 (immunoglobulin heavy variable 4-38-2-like)
- LOC102724971 (putative V-set and immunoglobulin domain-containing-like protein IGHV4OR15-8)
- MBL2 (mannose binding lectin 2)
- SLC5A2 (solute carrier family 5 member 2)
- TLR2 (toll like receptor 2)
- TLR3 (toll like receptor 3)
- TLR4 (toll like receptor 4)
- TNF (tumor necrosis factor)
